Phenotype: abnormal mononuclear phagocyte morphology
Species: Mus musculus
Database: Mouse Genome Informatics, Mammalian Phenotype annotations of single-gene genotypes
Description: any structural anomaly of a vertebrate phagocyte with a single nucleus
Identifier: MP:0008248
Parent terms: is a abnormal mononuclear cell morphology; is a abnormal phagocyte morphology
Child terms with annotated genes: abnormal macrophage morphology (450); abnormal monocyte morphology (304); abnormal myeloid dendritic cell morphology (29)
Further genes annotated only to more specific terms: 694

Genes whose perturbation gives this phenotype (2):
- Ftl1 (ferritin light polypeptide 1): Ftl1<tm1.1Ruvi>/Ftl1<tm1.1Ruvi> PMID:25629408
- Ifnar1 (interferon (alpha and beta) receptor 1): Ifnar1<tm1Agt>/Ifnar1<tm1Agt> PMID:26867177
